Phenotype: median fin
Species: Danio rerio
Database: ZFIN single-gene phenotypes, by affected structure or process
Description: Fin that is an unpaired fin located in the sagittal plane of the organism.
Identifier: ZFA:0005597
Parent terms: is a anatomical entity; is a fin
Child terms with annotated genes: caudal fin (366); anal fin (42); dorsal fin (32)
Aspect: zebrafish anatomy
Further genes annotated only to more specific terms: 377

Genes whose perturbation gives this phenotype (7):
- aqp3a (aquaporin 3a): (decreased size) aqp3a<tVE1/tVE1> ZDB-PUB-170517-10; (decreased size) aqp3a<tXGU1/tXGU1> ZDB-PUB-170517-10; (decreased size) aqp3a<tVBU1/tVBU1> ZDB-PUB-170517-10; 1 more
- fermt1 (FERM domain containing kindlin 1): (broken) WT + MO1-fermt1 ZDB-PUB-130412-17; (absent) fermt1<hu8654/hu8654> ZDB-PUB-130412-17; (ruffled) WT + MO2-fermt1 ZDB-PUB-130412-17; 3 more
- gja1b (gap junction protein alpha 1b): (shortened) gja1b<dmh35/+> ZDB-PUB-170825-12
- s1pr2 (sphingosine-1-phosphate receptor 2): (blistered) s1pr2<ko322/ko322> ZDB-PUB-150425-7
- sphk2 (sphingosine kinase 2): (blistered) sphk2<ko822/ko822> ZDB-PUB-150425-7
- spns2 (SPNS lysolipid transporter 2, sphingosine-1-phosphate): (blistered) spns2<ko157/ko157> ZDB-PUB-150425-7
- trim33 (tripartite motif containing 33): (shape) trim33<tb222b/tb222b> ZDB-PUB-970210-32; (decreased area) trim33<tb222b/tb222b> ZDB-PUB-970210-32; (shape) trim33<ty57/ty57> ZDB-PUB-970210-32; 11 more
